Organism: Homo sapiens
Source: Probes & Drugs

Targets (4):
- S1PR1 (sphingosine-1-phosphate receptor 1): cellular pActivity 7.75
- S1PR3 (sphingosine-1-phosphate receptor 3): cellular pActivity 5.31
- S1PR4 (sphingosine-1-phosphate receptor 4): cellular pActivity 5.27
- S1PR5 (sphingosine-1-phosphate receptor 5): cellular pActivity 7.96

Compound: PD119146
